GOBP_REGULATION_OF_CALCIUM_ION_TRANSPORT
Homo sapiens, MSigDB 2026.2.Hs, GO biological process

regulation of calcium ion transport

Exact source: GO:0051924

Members (210):
ADCYAP1R1, ADORA2A, ADRA2A, AFG3L2, AKAP5, AKAP6, ANK2, APLNR, ASPH, ATP1A2, ATP1B1, ATP2A1, ATP2B1, BCL2, BDKRB1, BIN1, CACNA1C, CACNA1D, CACNA1F, CACNA2D1, CACNB1, CACNB2, CACNG1, CACNG6, CALCA,
CALM1, CALM2, CALM3, CALML3, CAMK2A, CAMK2B, CAMK2D, CAMK2G, CAPN3, CASQ1, CASQ2, CASR, CAV1, CAV3, CBARP, CCL2, CCL3, CCL4, CCL5, CCR1, CD19, CD4, CD84, CEMIP, CLIC2,
CRACR2A, CREB3, CRHR1, CTNNB1, CX3CL1, CXCL10, CXCL11, CXCL12, CXCL9, CXCR3, DHRS7C, DIAPH1, DMD, DRD1, EFHB, EGF, EPB41, EPO, EPPIN, F2, F2R, F2RL3, FCRL3, FFAR1, FKBP1A,
FKBP1B, FKBP1C, FMR1, FYN, G6PD, GCG, GNAI2, GPER1, GPR35, GRAMD2A, GRIN1, GRIN3B, GRM6, GSTM2, GSTO1, HCRT, HES1, HOMER1, HOMER2, HOMER3, HRC, IL13, INPP5K, ISL1, ITGB3,
JPH1, JPH2, JPH3, JPH4, KCNK16, KCNN4, LACRT, LGALS3, LILRA2, LILRA5, LILRB1, LILRB2, LPAR3, LYN, MCHR1, MCUB, MIR1-1, MIR133A1, MIR200C, MIR208A, MIR208B, MIR21, MIR328, MIR34A, MIR424,
MIR499A, MIR93, MRLN, MS4A1, MYLK, NOS1, NOS1AP, NPPA, NPSR1, NTSR1, OPRD1, ORAI1, P2RX1, P2RX2, P2RX3, P2RX4, P2RX5, P2RX7, P2RY6, PACSIN3, PDE4B, PDE4D, PDGFB, PDGFRB, PDPK1,
PKD2, PLA2G1B, PLCG1, PLN, PLPP4, PML, PPP3CA, PPP3CB, PPP3CC, PPP3R1, PPP3R2, PRKACA, PRNP, PSEN2, PTK2B, RGS4, RGS9, RYR2, SARAF, SELENON, SEMG1, SESTD1, SLC30A1, SLC8A1, SLC8B1,
SLN, SNCA, SPG7, SRI, STC1, STIM1, STIM2, STRIT1, SUMO1, TGFB1, THY1, TLR9, TMBIM6, TMEM38A, TMEM38B, TMX1, TOR2A, TRDN, TRPC1, TRPC3, TRPC6, TRPV2, TRPV3, TSPAN18, TSPO,
UBASH3B, UBQLN1, UBR3, UCN, UCP2, VDAC1, WFS1, WNK3, XCL1, YWHAE
